Organism: Homo sapiens
Source: Harmonizome dataset ENCODE Transcription Factor Binding Site Profiles (part 1 of 2)
Set type: transcription factor binding site profile
Association: gene-transcription factor binding site profile associations by binding of transcription factor near transcription start site of gene in cell line
Measurement: transcription factor DNA-binding by ChIP-seq

Genes (5742):
A2ML1, AAAS, AAGAB, AAMDC, AAMP, AAR2, AARS1, AARS2, AASDH, AASDHPPT, AASS, ABCA1, ABCA17P, ABCA2, ABCA3, ABCA7, ABCB10, ABCB6, ABCC10, ABCD4, ABCE1, ABCF3, ABHD11, ABHD13, ABHD14A,
ABHD14A-ACY1, ABHD14B, ABHD17B, ABHD18, ABHD5, ABITRAM, ABL1, ABR, ABRACL, ABT1, ABTB2, ACAD8, ACAD9, ACADM, ACADSB, ACADVL, ACAP3, ACBD3, ACBD4, ACBD5, ACBD6, ACCS, ACD, ACHE, ACIN1,
ACO2, ACOT7, ACOX1, ACOX3, ACP2, ACSM6, ACTG1, ACTL6A, ACTL6B, ACTMAP, ACTN1, ACTN3, ACTR1B, ACTR2, ACTR3, ACTR3B, ACTR6, ACTRT3, ACVR2B, ACYP2, ADAM15, ADAM17, ADAM22, ADAM9, ADAMTS3,
ADAMTS6, ADAP1, ADAR, ADAT1, ADAT2, ADAT3, ADCK5, ADCY1, ADCY8, ADGRF3, ADGRL1, ADGRL2, ADGRV1, ADHFE1, ADIPOR2, ADIRF, ADK, ADM, ADM2, ADM5, ADNP, ADNP2, ADPGK, ADPRS, ADRA1A,
ADRA2A, ADRA2C, ADRM1, ADSL, ADSS1, AEBP2, AFF1, AFF4, AFG2A, AFG3L1P, AFG3L2, AFMID, AGAP3, AGBL3, AGBL5, AGFG2, AGK, AGL, AGMAT, AGO2, AGO3, AGPAT1, AGPAT4, AHCTF1, AHCYL1,
AHCYL2, AHDC1, AHNAK, AHSA1, AHSA2P, AHSG, AIDA, AIFM1, AIG1, AIMP1, AIRIM, AJM1, AJUBA, AK2, AK4, AK9, AKAP1, AKAP10, AKAP11, AKAP12, AKAP8, AKAP8L, AKIRIN1, AKIRIN2, AKT1S1,
ALAD, ALDH16A1, ALDH2, ALDH6A1, ALDOA, ALDOC, ALG10, ALG13, ALG14, ALG2, ALG3, ALG5, ALKBH2, ALKBH5, ALKBH6, ALOXE3, ALPL, ALS2, ALX1, AMD1, AMDHD2, AMH, AMIGO3, AMN1, AMOTL1,
AMOTL2, ANAPC1, ANAPC10, ANAPC13, ANAPC15, ANAPC16, ANAPC2, ANAPC5, ANAPC7, ANG, ANGPTL2, ANK1, ANK2, ANKAR, ANKFY1, ANKHD1, ANKHD1-EIF4EBP3, ANKIB1, ANKRA2, ANKRD11, ANKRD12, ANKRD13A, ANKRD13B, ANKRD13C, ANKRD13C-DT,
ANKRD17, ANKRD37, ANKRD39, ANKRD40, ANKRD42, ANKRD46, ANKRD49, ANKRD65, ANKS1A, ANLN, ANO6, ANP32A, ANP32E, ANTKMT, ANXA3, ANXA6, AOPEP, AOX1, AP1AR, AP1G1, AP1G2, AP1M2, AP1S1, AP1S3, AP2A1,
AP2A2, AP2B1, AP3B1, AP3B2, AP3M1, AP3S1, AP3S2, AP4B1, AP4M1, AP4S1, AP5M1, AP5S1, APBA1, APBA3, APBB2, APBB3, APEH, APEX1, APH1A, API5, APLF, APLP1, APLP2, APOA1, APOE,
APOL2, APOLD1, APOM, APRT, APTX, AQP7, AQR, ARF3, ARF4, ARF5, ARF6, ARFGAP2, ARFIP2, ARFRP1, ARG2, ARHGAP1, ARHGAP11B, ARHGAP26, ARHGAP42, ARHGDIA, ARHGEF10L, ARHGEF12, ARHGEF2, ARHGEF39, ARID1A,
ARID3A, ARID4A, ARID4B, ARIH1, ARK2C, ARK2N, ARL1, ARL2, ARL2-SNX15, ARL2BP, ARL3, ARL5C, ARL6IP1, ARL6IP4, ARL6IP6, ARL8B, ARMC1, ARMC12, ARMC8, ARMCX3, ARMCX5, ARMCX5-GPRASP2, ARMH3, ARNT, ARPC2,
ARPC3, ARPC4, ARPC4-TTLL3, ARPP19, ARRDC1-AS1, ARRDC3, ART5, ARTN, ASAH1, ASB1, ASB16-AS1, ASB3, ASB6, ASB8, ASCC1, ASCC3, ASF1A, ASF1B, ASGR1, ASH2L, ASIC2, ASMTL-AS1, ASNS, ASPH, ASPHD1,
ASXL1, ATAD2, ATAD2B, ATAD3A, ATE1, ATF1, ATF2, ATF4, ATF5, ATF7, ATF7IP, ATG10, ATG101, ATG12, ATG13, ATG14, ATG16L1, ATG2A, ATG5, ATG7, ATL2, ATL3, ATN1, ATOH7, ATP13A2,
ATP1A1, ATP1B3, ATP23, ATP2A2, ATP2B4, ATP5F1B, ATP5F1D, ATP5MC1, ATP5MC2, ATP5MC3, ATP5ME, ATP5MF, ATP5MF-PTCD1, ATP5MG, ATP5MJ, ATP5PF, ATP5PO, ATP6V0A1, ATP6V0A4, ATP6V0B, ATP6V0C, ATP6V0D1, ATP6V1A, ATP6V1B2, ATP6V1G2,
ATP8B2, ATP8B3, ATP9B, ATPAF1, ATPSCKMT, ATR, ATRAID, ATRN, ATXN1, ATXN1L, ATXN2L, ATXN7L2, AUP1, AURKA, AURKAIP1, AVPI1, AXL, AZI2, AZIN1, B3GALNT2, B3GALT4, B3GALT5-AS1, B3GAT3, B3GLCT, B3GNT1,
B3GNT9, B4GALT3, B4GALT4, B4GALT5, B9D1, B9D2, BABAM2, BACC1, BACH2, BAG1, BAIAP2L1, BANF1, BANP, BARHL1, BATF2, BAZ1B, BAZ2A, BAZ2B, BBC3, BBIP1, BBS1, BBS4, BCAR3, BCAS2, BCAS3,
BCAT1, BCAT2, BCKDHA, BCL10, BCL11A, BCL2L1, BCL2L12, BCL2L13, BCL6, BCL7B, BCL9L, BCLAF1, BCRP2, BDKRB2, BDNF, BDNF-AS, BDP1, BECN1, BEND3, BEND6, BEST1, BEX3, BFAR, BGLAP, BICDL3P,
BICRA, BIK, BIRC2, BIRC6, BKGD, BLOC1S2, BLOC1S5, BLOC1S5-TXNDC5, BLOC1S6, BMF, BMP4, BMPR1A, BMPR2, BMS1, BMS1P4, BNIP1, BNIP2, BNIP3L, BOD1L1, BOLL, BORCS7, BORCS7-ASMT, BORCS8, BORCS8-MEF2B, BPHL,
BRAF, BRCA1, BRCA2, BRD10, BRD3OS, BRF2, BRIX1, BRMS1, BROX, BRPF3, BRSK1, BRWD1, BRWD1-AS1, BSCL2, BSDC1, BSG, BTAF1, BTBD10, BTBD19, BTBD9, BTF3, BTF3L4, BTG1, BTG2, BTG3,
BTN1A1, BUD13, BUD23, BUD31, BYSL, BZW1, C10orf55, C10orf88, C11ORF48, C11orf58, C11orf65, C11orf68, C12orf57, C14orf119, C16orf46, C16orf54, C16orf86, C16orf95, C17orf107, C17orf75, C18orf32, C19orf48P, C19orf73, C1D, C1GALT1,
C1orf174, C1orf210, C1orf35, C1orf56, C1orf74, C1orf94, C1QTNF6, C1R, C1RL, C1RL-AS1, C22orf39, C22orf46P, C2CD4A, C2CD5, C2orf42, C2orf76, C3orf18, C3orf38, C4orf33, C4orf36, C4orf46, C5orf15, C5orf24, C5orf34, C6orf52,
C6orf62, C6orf89, C8orf58, C8orf76, C8orf82, C9orf43, C9orf72, C9orf85, CA11, CA5BP1, CAAP1, CAB39, CAB39L, CABP1, CABYR, CACFD1, CACHD1, CACNA2D1, CACNG6, CACTIN, CACUL1, CACYBP, CAD, CALB1, CALCB,
CALD1, CALM1, CALM2, CALM3, CALR, CAMK1, CAMK2D, CAMKMT, CAMLG, CAMTA2, CAND1, CAND2, CANX, CAP1, CAPN1, CAPN13, CAPNS1, CAPRIN1, CAPRIN2, CAPS2, CAPZA1, CARHSP1, CARMIL1, CARNMT1, CASC15,
CASC3, CASKIN2, CASP10, CASTOR1, CASZ1, CATSPER4, CATSPERD, CATSPERZ, CAVIN3, CBR4, CBS, CBX3, CBX4, CBX5, CBX8, CCAR1, CCAR2, CCDC102A, CCDC107, CCDC124, CCDC13, CCDC138, CCDC14, CCDC142, CCDC148,
CCDC15, CCDC157, CCDC159, CCDC169, CCDC169-SOHLH2, CCDC171, CCDC174, CCDC180, CCDC191, CCDC24, CCDC28A, CCDC28B, CCDC47, CCDC59, CCDC6, CCDC66, CCDC71L, CCDC77, CCDC8, CCDC80, CCDC82, CCDC85B, CCDC88A, CCDC88C, CCDC9,
CCDC90B, CCDC92, CCDC97, CCL27, CCNA2, CCNB1, CCNB1IP1, CCNC, CCND1, CCND2, CCND3, CCNG1, CCNH, CCNI, CCNI2, CCNK, CCNL1, CCNL2, CCNT1, CCNT2, CCP110, CCSER2, CCT2, CCT3, CCT4,
CCT5, CCT6A, CCT7, CD151, CD164, CD24, CD276, CD2AP, CD2BP2, CD320, CD55, CD68, CD81, CDADC1, CDC123, CDC16, CDC20, CDC23, CDC25B, CDC25C, CDC37, CDC37L1, CDC42, CDC42BPA, CDC42EP1,
CDC42EP2, CDC42EP4, CDC42SE1, CDC45, CDC5L, CDC6, CDC7, CDC73, CDCA3, CDCA8, CDH1, CDH24, CDH3, CDIN1, CDIP1, CDIPT, CDK11A, CDK11B, CDK12, CDK16, CDK19, CDK2AP1, CDK2AP2, CDK4, CDK5RAP1,
CDK5RAP2, CDK5RAP3, CDK9, CDKAL1, CDKL3, CDKN2D, CDNF, CDR2L, CDS1, CDT1, CDV3, CEBPB, CEBPZ, CELF3, CELF6, CELSR3, CEMIP, CEMP1, CENPBD1P, CENPC, CENPE, CENPF, CENPH, CENPK, CENPL,
CENPN, CENPO, CENPP, CENPQ, CENPS, CENPS-CORT, CENPT, CENPU, CENPV, CENPW, CEP120, CEP15, CEP170B, CEP290, CEP57, CEP57L1, CEP63, CEP70, CEP78, CEP83, CEP95, CER1, CERS6, CES3, CETN3,
CFAP20, CFAP210, CFAP251, CFAP276, CFAP298, CFAP410, CFAP418, CFAP53, CFAP68, CFAP77, CFDP1, CFL1, CGB1, CGB2, CGGBP1, CGN, CGRRF1, CH25H, CHAC1, CHAC2, CHAF1A, CHCHD5, CHD1L, CHD2, CHD8,
CHD9, CHEK1, CHFR, CHKA, CHMP1B, CHMP2A, CHMP3, CHMP4A, CHMP5, CHP1, CHPF, CHRAC1, CHRNB4, CHRND, CHST11, CHST12, CHST4, CHTF18, CHTOP, CHUK, CIAO2A, CIAO3, CIAPIN1, CIART, CIDECP1,
CILK1, CIMIP5, CIP2A, CIRBP, CIRBP-AS1, CISD1, CISD2, CITED2, CKB, CKS1B, CKS2, CLASP1, CLCN2, CLCN3, CLCN6, CLDN3, CLDN4, CLDN6, CLDN7, CLDN9, CLHC1, CLIC4, CLK1, CLMP, CLN8,
CLNS1A, CLP1, CLPB, CLPTM1, CLSPN, CLSTN1, CLSTN3, CLTB, CLTC, CLU, CLUL1, CLVS1, CMC1, CMC2, CMSS1, CMTR1, CNBP, CNDP2, CNKSR3, CNMD, CNN2, CNN3, CNOT1, CNOT10, CNOT12,
CNOT2, CNOT8, CNOT9, CNP, CNPY2, CNPY4, CNST, CNTD1, CNTFR, CNTNAP5, CNTROB, COA1, COA3, COA4, COA5, COA6, COASY, COG2, COG4, COG5, COG7, COG8, COIL, COL1A1, COL20A1,
COL21A1, COL24A1, COL26A1, COL9A3, COLGALT1, COMMD2, COMMD6, COMMD8, COMTD1, COPA, COPB2, COPE, COPG1, COPS3, COPS5, COPS7A, COPS7B, COPS8, COQ10B, COQ2, COQ3, COQ4, COQ5, COQ6, COQ7,
COQ9, CORO1C, CORO2A, COTL1, COX11, COX16, COX18, COX19, COX20, COX4I1, COX5A, COX6A1, COX6C, COX7A2, COX7A2L, COX7B, COX7C, COX8A, COXFA4, CPAP, CPEB3, CPLX2, CPNE1, CPNE4, CPNE9,
CPPED1, CPSF2, CPSF3, CPSF6, CPT1C, CRABP2, CRADD, CRAT, CRCP, CREB1, CREB3, CREB3L2, CREB3L4, CREBL2, CREBZF, CRELD1, CREM, CRH, CRIP3, CRIPTO, CRK, CRKL, CRLS1, CROCC, CRTC2,
CS, CSDE1, CSE1L, CSF3, CSKMT, CSMD2, CSNK1A1, CSNK1D, CSNK1E, CSNK1G1, CSNK1G3, CSPG4, CSPP1, CSRNP1, CSRNP2, CSTF1, CSTF2T, CSTF3, CTBP2, CTC1, CTDNEP1, CTDP1, CTDSP1, CTDSP2, CTDSPL2,
CTH, CTNNB1, CTNNBIP1, CTNND1, CTNND2, CTPS1, CTR9, CTSA, CTSL, CTTNBP2NL, CTU2, CUEDC2, CUL4A, CUL5, CUL7, CUL9, CUTA, CUZD1, CWC25, CWC27, CWF19L1, CXADR, CXCL2, CXCL5, CXorf38,
CXXC1, CXXC4, CXXC5, CYB561A3, CYB561D1, CYB561D2, CYB5D1, CYB5D2, CYB5R4, CYC1, CYCS, CYP20A1, CYP27B1, CYP2A13, CYP51A1, CYREN, CYRIB, CYSRT1, CYSTM1, CYTH2, DAAM1, DAB1, DACT1, DACT3, DAG1,
DAGLB, DALRD3, DANCR, DAPK1, DAPK3, DARS1, DARS2, DBF4B, DBI, DBN1, DBNDD2, DBP, DBR1, DBT, DCAF10, DCAF13, DCAF16, DCAF17, DCAF4, DCAF5, DCAF6, DCDC1, DCLRE1A, DCLRE1B, DCP1A,
DCP1B, DCPH1, DCTN1, DCTN2, DCTN4, DCTN5, DCTN6, DCTPP1, DCUN1D3, DCUN1D5, DDAH1, DDAH2, DDB1, DDB2, DDIAS, DDIT3, DDIT4, DDX1, DDX10, DDX17, DDX18, DDX19A, DDX19B, DDX21, DDX23,
DDX27, DDX28, DDX31, DDX39B, DDX3X, DDX41, DDX42, DDX46, DDX47, DDX49, DDX5, DDX50, DDX51, DDX54, DDX55, DDX59, DECR2, DELE1, DEMA1, DENND1B, DENND3, DENND4A, DENND5A, DENND6A, DENR,
DEPDC1B, DERL2, DESI1, DESI2, DET1, DFFA, DGAT1, DGCR6, DGCR8, DGLUCY, DGUOK, DHCR24, DHCR7, DHDDS, DHFR2, DHODH, DHPS, DHRS1, DHRS11, DHRS12, DHRS13, DHRS3, DHTKD1, DHX15, DHX29,
DHX33, DHX34, DHX35, DHX36, DHX40, DHX8, DHX9, DIABLO, DIAPH1, DIAPH3, DIDO1, DIP2A, DIPK2A, DISC1, DIXDC1, DKFZP434J0226, DKKL1, DLAT, DLD, DLEU2, DLG4, DLGAP1, DLGAP5, DLK2, DLL4,
DLX4, DMAC2L, DMAP1, DMC1, DMRT1, DMTF1, DNAAF10, DNAAF19, DNAAF2, DNAI1, DNAJA3, DNAJB1, DNAJB11, DNAJB12, DNAJB14, DNAJB2, DNAJB4, DNAJB5, DNAJB9, DNAJC1, DNAJC10, DNAJC14, DNAJC15, DNAJC17, DNAJC18,
DNAJC19, DNAJC2, DNAJC24, DNAJC25, DNAJC25-GNG10, DNAJC27, DNAJC27-AS1, DNAJC28, DNAJC3, DNAJC30, DNAJC5, DNAJC6, DNAJC7, DNAJC9, DNAJC9-AS1, DNAL1, DNASE2, DNLZ, DNM2, DNM3, DNMT1, DNMT3A, DNMT3B, DNPH1, DNTTIP2,
DOCK4, DOCK5, DONSON, DOT1L, DPAGT1, DPEP3, DPF3, DPH3, DPH7, DPM1, DPM2, DPP3, DPP4, DPP8, DPP9, DPPA4, DPY19L3, DPY19L4, DPYSL2, DPYSL5, DR1, DRAP1, DRAXIN, DRC8, DRD2,
DRD3, DRD4, DRG1, DRG2, DSE, DSEL, DSN1, DSTYK, DTL, DTNA, DTNB, DTWD2, DTX3, DTX4, DUS1L, DUS2, DUS3L, DUS4L, DUSP1, DUSP10, DUSP11, DUSP12, DUSP16, DUSP19, DUSP23,
DUSP3, DUSP6, DUSP8, DVL3, DXO, DYNC1LI1, DYNC1LI2, DYNC2I2, DYNC2LI1, DYNLL1, DYNLL2, DYNLT1, DYNLT2, DYNLT4, DYRK1A, DYRK1B, DYRK2, DZANK1, DZIP3, E2F1, E2F3, E2F5, E2F6, E2F7, E4F1,
EAF1, EARS2, EBF1, ECE2, ECEL1P2, ECHDC1, ECHDC2, ECI1, ECI2, ECPAS, EDC4, EDIL3, EDRF1, EEA1, EED, EEF1A1, EEF1AKMT2, EEF1AKMT3, EEF1B2, EEF1D, EEF1G, EEF2, EEF2K, EEFSEC, EFCAB13,
EFCAB14, EFCAB6, EFCAB7, EFNA4, EFNA5, EFNB3, EFTUD2, EGFEM1P, EGLN2, EGR1, EGR2, EGR3, EHBP1, EHBP1L1, EHD3, EHMT1, EID3, EIF1, EIF1AD, EIF1B, EIF2A, EIF2AK3, EIF2B1, EIF2B3, EIF2B4,
EIF2B5, EIF2D, EIF2S2, EIF2S3, EIF3A, EIF3B, EIF3D, EIF3E, EIF3F, EIF3G, EIF3L, EIF4A1, EIF4A2, EIF4A3, EIF4B, EIF4E1B, EIF4E2, EIF4EBP1, EIF4EBP3, EIF4G1, EIF4G2, EIF4G3, EIF5, EIF5A, EIF5A2,
EIF6, EIPR1, ELAPOR1, ELAVL1, ELAVL3, ELF3, ELF5, ELK4, ELL, ELL2, ELMO3, ELMOD3, ELOB, ELOVL5, ELOVL6, ELP1, ELP2, ELP3, ELP5, ELP6, EMC1, EMC10, EMC3, EMC7, EMC8,
EMC9, EMD, EME1, EME2, EMG1, EML2, EMSY, EMX2, ENAH, ENKD1, ENO1, ENO1-AS1, ENOPH1, ENOSF1, ENSA, ENTPD3-AS1, ENTPD8, EOGT, EOLA2, EP300, EP400, EP400P1, EPB41, EPB41L4A-AS1, EPB41L4B,
EPB41L5, EPC1, EPCAM, EPCIP-AS1, EPHA10, EPHA2, EPHA4, EPHA7, EPHB3, EPHB4, EPHX3, EPM2A, EPM2AIP1, EPN1, EPOR, EPRS1, ERAL1, ERBB2, ERBB3, ERC1, ERCC1, ERCC2, ERCC3, ERCC5, ERCC6L2,
ERCC6L2-AS1, ERG28, ERGIC2, ERGIC3, ERH, ERI1, ERICH6, ERLEC1, ERLIN2, ERMARD, ERMP1, ERP29, ESCO1, ESF1, ESPNL, ESR2, ESRP1, ESRP2, ESRRA, ESYT1, ESYT2, ETF1, ETFA, ETFDH, ETNK1,
ETV2, EWSR1, EXD1, EXD2, EXO1, EXOC5, EXOC6B, EXOC8, EXOSC1, EXOSC4, EXOSC5, EXOSC6, EXOSC8, EXOSC9, EXT1, EXTL2, EYA1, EZR, F11R, F2RL1, FAAP100, FABP3, FABP5P3, FADS1, FADS2,
FAF1, FAF2, FAM110C, FAM111B, FAM114A2, FAM117B, FAM131A, FAM133B, FAM135A, FAM13B, FAM151B, FAM161B, FAM162A, FAM167A, FAM167B, FAM168A, FAM174A, FAM174C, FAM177A1, FAM193B, FAM20B, FAM216A, FAM219A, FAM220A, FAM221A,
FAM3C, FAM43A, FAM50B, FAM53C, FAM76A, FAM76B, FAM89B, FAM8A1, FANCA, FANCC, FANCD2, FANCF, FANCG, FARP2, FARS2, FARSA, FARSB, FASN, FASTKD1, FASTKD2, FASTKD4, FASTKD5, FAXC, FAXDC2, FBF1,
FBLL1, FBXL15, FBXL17, FBXL18, FBXL20, FBXL5, FBXL9P, FBXO11, FBXO16, FBXO21, FBXO22, FBXO24, FBXO28, FBXO33, FBXO34, FBXO36, FBXO38, FBXO40, FBXO41, FBXO48, FBXO6, FBXW11, FBXW4, FBXW7, FBXW9,
FCSK, FDFT1, FDPS, FDX2, FDXACB1, FDXR, FEM1A, FEM1B, FEN1, FER, FERMT2, FEV, FFAR1, FGD6, FGF14, FGF14-IT1, FGF19, FGF2, FGF21, FGF8, FGFBP3, FGFR1, FGFR1OP2, FGFR2, FGFR4,
FGGY, FHOD1, FIBP, FIG4, FIMP1, FIRRM, FIS1, FIZ1, FKBP10, FKBP11, FKBP14, FKBP15, FKBP2, FKBP4, FKBPL, FLII, FLJ13224, FLJ22184, FLJ33534, FLJ37035, FLOT2, FLRT3, FLT3LG, FLVCR1, FLVCR1-DT,
FLYWCH1, FMC1, FMNL2, FMO4, FN1, FNBP1L, FNBP4, FNDC5, FNTB, FOS, FOSB, FOSL1, FOSL2, FOXA3, FOXD2, FOXD3, FOXJ1, FOXJ3, FOXM1, FOXN2, FOXO3, FOXP2, FOXP4, FOXQ1, FOXRED1,
FOXRED2, FRA10AC1, FRAS1, FRAT1, FRAT2, FREM2, FRG1, FRS3, FRY, FSCN1, FSIP1, FSIP2, FTH1, FTL, FTSJ3, FTX, FUBP1, FUCA2, FUOM, FUS, FUT1, FUT2BP, FUT8, FUT9, FUZ,
FXN, FXR1, FYRD1, FYTTD1, FZD10, FZD2, FZD5, FZD7, FZR1, G3BP1, G3BP2, G6PC3, GAB1, GABARAP, GABARAPL1, GABPA, GABPB2, GABRG2, GADD45B, GADD45G, GALM, GALNT11, GALNT4, GALNT8, GALR3,
GAN, GANC, GAP43, GAPDH, GAR1, GARIN5A, GARS1, GART, GAS5, GATAD1, GATAD2B, GATC, GATD3, GBA1, GBA1LP, GCAT, GCC1, GCC2, GCHFR, GCLC, GCLM, GCN1, GCNT2, GDAP1, GDAP2,
GDE1, GDF9, GDI2, GDPD1, GDPD2, GDPD3, GEM, GEMIN5, GEMIN7, GEN1, GET4, GFER, GFM2, GGA1, GGA2, GGA3, GGCX, GGNBP2, GGPS1, GHITM, GID8, GIN1, GINM1, GINS3, GINS4,
GIPC1, GJA1, GJA10, GK5, GLA, GLCE, GLG1, GLI1, GLI3, GLIPR1L1, GLIPR1L2, GLIS2, GLOD4, GLRX5, GLUD1, GLUL, GLYATL1, GLYCTK, GMFB, GMIP, GMPPA, GMPPB, GNA14, GNAI3, GNAL,
GNAS-AS1, GNB1L, GNB2, GNG13, GNG3, GNG4, GNL2, GNL3, GOLGA1, GOLGA3, GOLM2, GOLPH3, GOLT1A, GON4L, GON7, GORASP1, GORASP2, GOSR2, GOT1, GOT2, GPALPP1, GPAM, GPATCH11, GPATCH3, GPATCH4,
GPATCH8, GPBP1, GPBP1L1, GPC6, GPCPD1, GPD2, GPN2, GPN3, GPR160, GPR176, GPR3, GPR37, GPR6, GPR78, GPRASP1, GPX1, GPX8, GRAMD1A, GRAMD1C, GRAMD2A, GRB10, GRB7, GRHL2, GRHL3, GRIA4,
GRIN3A, GRK4, GRK6, GRM2, GRPEL2, GRWD1, GSE1, GSK3A, GSK3B, GSS, GSTA4, GSTCD, GSTM4, GSTO2, GSTP1, GSX1, GTF2A1, GTF2B, GTF2H1, GTF2H3, GTF2H5, GTF2I, GTF3C1, GTF3C2, GTF3C3,
GTF3C4, GTF3C5, GTF3C6, GTPBP2, GTPBP8, GUCD1, GUCY2C, GUF1, GUK1, GULP1, GUSB, GUSBP2, GYS1, H1-0, H1-1, H1-10, H1-10-AS1, H1-2, H1-3, H1-4, H1-5, H2AC11, H2AC12, H2AC13, H2AC14,
H2AC15, H2AC16, H2AC17, H2AC20, H2AC21, H2AC25, H2AC4, H2AC6, H2AC7, H2AC8, H2AX, H2AZ1, H2AZ2, H2BC10, H2BC11, H2BC12, H2BC13, H2BC14, H2BC15, H2BC17, H2BC18, H2BC21, H2BC26, H2BC4, H2BC5,
H2BC6, H2BC7, H2BC8, H2BC9, H3-3A, H3-3B, H3C1, H3C10, H3C11, H3C12, H3C13, H3C2, H3C4, H3C6, H3C7, H3C8, H3P6, H4C1, H4C11, H4C12, H4C13, H4C16, H4C2, H4C3, H4C4,
H4C5, H4C6, H4C8, H4C9, HACD2, HACL2, HAPLN3, HAPSTR1, HARBI1, HARS1, HARS2, HASPIN, HAT1, HAUS2, HAUS5, HAUS6, HAUS8, HAX1, HBP1, HBQ1, HBS1L, HCFC1, HCFC1R1, HCG11, HCG18,
HCK, HCN3, HDAC1, HDAC2, HDAC3, HDAC4, HDDC3, HDGFL3, HDLBP, HEATR1, HEATR5B, HEBP2, HECA, HECTD2, HECTD3, HECW1, HELLS, HELQ, HELT, HEMK1, HEPH, HERC1, HERC5, HERC6, HERPUD1,
HES1, HES3, HES4, HES7, HESX1, HEXA, HEXA-AS1, HEXIM1, HEXIM2, HFM1, HIBADH, HIBCH, HIF1A, HIF1A-AS2, HIGD2A, HIGD2B, HINT2, HINT3, HIPK1, HIRA, HIRIP3, HIVEP1, HIVEP2, HLA-E, HLF,
HLTF, HM13, HMBOX1, HMBS, HMCES, HMG20A, HMGA1, HMGB2, HMGCR, HMGN1, HMGN2, HMGN3, HMGN4, HMGXB3, HMMR, HMOX2, HNRNPA0, HNRNPA1, HNRNPA1L2, HNRNPA1P10, HNRNPA2B1, HNRNPA3, HNRNPAB, HNRNPC, HNRNPD,
HNRNPDL, HNRNPF, HNRNPH1, HNRNPH2, HNRNPH3, HNRNPK, HNRNPLL, HNRNPU, HNRNPUL1, HNRNPUL2, HNRNPUL2-BSCL2, HOMER1, HOMER3, HOOK2, HPCA, HPD, HPDL, HPS3, HPS4, HPS5, HRAS, HROB, HS2ST1, HS3ST3A1, HSD11B1L,
HSD17B12, HSD17B14, HSD17B4, HSD3B7, HSDL2, HSP90AA1, HSP90AB1, HSP90B1, HSPA14, HSPA2, HSPA4, HSPA5, HSPA8, HSPA9, HSPB1, HSPB8, HSPBAP1, HSPD1, HSPE1, HSPE1-MOB4, HSPH1, HTR3A, HTR5A, HTRA2, HTT,
HTT-AS, HUS1, HYAL3, HYPK, IAH1, IARS1, IBA57, ICA1L, ID1, ID2, ID3, IDH1, IDH3B, IDI1, IER2, IER3, IER5, IFI27L2, IFNAR1, IFRD2, IFT122, IFT172, IFT20, IFT22, IFT38,
IFT46, IFT52, IFT56, IFT57, IFT70B, IFT74, IFT80, IGDCC3, IGDCC4, IGF2BP1, IGF2BP2, IGF2BP3, IGF2R, IGFBP2, IGFBP5, IGHMBP2, IGSF8, IKZF3, IKZF5, IL10RA, IL4I1, IL4R, IL6, ILF2, ILF3,
ILK, ILRUN, IMP3, IMPA1, IMPA2, IMPDH2, INAFM1, INAVA, ING1, ING2, ING3, ING4, ING5, INHBE, INIP, INO80, INO80B, INO80B-WBP1, INO80C, INO80D, INO80E, INPP5J, INPPL1, INSIG2, INSM2,
INSYN2B, INTS12, INTS13, INTS2, INTS4, INTS5, INTS6, INTS7, INTS8, INTS9, IP6K1, IP6K2, IPMK, IPO13, IPO4, IPO7, IPO8, IPO9, IPPK, IQCC, IQCH, IQGAP2, IRAK1BP1, IRAK3, IREB2,
IRF2BP1, IRF2BPL, IRF3, IRF6, IRF7, IRF9, IRGM, IRGQ, IRX2, IRX2-DT, ISCA1, ISCU, ISG15, ISG20, ISG20L2, ISL2, ISOC2, IST1, ISY1, ISY1-RAB43, ITFG2, ITGA3, ITGA6, ITGB1, ITGB1BP1,
ITGB3BP, ITGB5, ITGB8, ITM2C, ITPR1, ITPR2, ITSN2, IVNS1ABP, IWS1, IZUMO1, IZUMO2, JADE1, JAG1, JARID2, JKAMP, JMJD1C, JMJD4, JMJD7, JMJD7-PLA2G4B, JMJD8, JOSD1, JOSD2, JPT1, JRKL, JUN,
JUNB, JUND, JUP, KANSL1L, KANSL2, KANSL3, KAT5, KAT7, KATNA1, KATNIP, KAZALD1, KBTBD3, KBTBD4, KBTBD6, KBTBD7, KCMF1, KCNA1, KCNB1, KCNC3, KCND1, KCND2, KCNG3, KCNH1, KCNH4, KCNJ4,
KCNK12, KCNK5, KCNN2, KCNT2, KCTD10, KCTD11, KCTD13, KCTD14, KCTD15, KCTD19, KCTD21, KCTD8, KDM1A, KDM1B, KDM2B, KDM3A, KDM3B, KDM4A, KDM4C, KDM5A, KDM5B, KDM8, KDSR, KEAP1, KGD4,
KHDC4, KHK, KHNYN, KIAA0232, KIAA0319L, KIAA0586, KIAA0753, KIAA0825, KIAA0930, KIAA1143, KIAA1328, KICS2, KIF11, KIF14, KIF15, KIF1A, KIF1B, KIF20B, KIF27, KIF2C, KIF3C, KIF5C, KIF9, KIFC2, KISS1R,
KLC1, KLC2, KLC4, KLF11, KLF15, KLF6, KLF7, KLF9, KLHDC7A, KLHDC8B, KLHDC9, KLHL11, KLHL12, KLHL15, KLHL18, KLHL20, KLHL21, KLHL27, KLHL4, KLK8, KLLN, KLRG2, KMT2A, KMT2C, KMT2D,
KMT2E, KMT5B, KMT5C, KNL1, KNSTRN, KNTC1, KPNA2, KPNA3, KPNA4, KPNA6, KPNB1, KPTN, KRIT1, KRR1, KRT18, KRT19, KRT8, KYAT1, KYAT3, L1CAM, L1TD1, L2HGDH, L3HYPDH, LAD1, LAMA2,
LAMC1, LAMC3, LAMP1, LAMTOR1, LAMTOR2, LAMTOR4, LANCL2, LAP3, LAPTM4B, LARGE2, LARP7, LARS1, LASP1, LATS1, LBH, LCA5, LCA5L, LCAT, LCTL, LDAH, LDB1, LDB2, LDHB, LDLR, LEKR1,
LEMD2, LEMD3, LENG1, LENG8, LENG9, LEO1, LETM2, LGI4, LHB, LHFPL4, LIAS, LIG4, LIMD1, LIMK2, LIMS1, LIN28A, LIN28B, LIN52, LIN54, LIN7C, LINC00111, LINC00173, LINC00240, LINC00265, LINC00273,
LINC00324, LINC00466, LINC00471, LINC00526, LINC00612, LINC00862, LINC01011, LINC01465, LINC01600, LINC01816, LINC02872, LINC03040, LINGO1, LIPG, LIPT1, LLGL1, LLGL2, LMBRD1, LMCD1, LMF2, LMNA, LMNB1, LMNTD2, LMOD1, LMTK2,
LNP1, LNPEP, LNX2, LOC100128164, LOC100128239, LOC100128398, LOC100128531, LOC100129917, LOC100130950, LOC100131496, LOC100131564, LOC100131691, LOC100132356, LOC100133315, LOC100268168, LOC100270746, LOC100287944, LOC100288069, LOC100288748, LOC100289361, LOC100289511, LOC100289561, LOC100499484, LOC100499489, LOC100505549,
LOC100505658, LOC100505666, LOC100506083, LOC100506178, LOC100506548, LOC100506746, LOC100507217, LOC100507250, LOC100507373, LOC100507462, LOC100507501, LOC100507557, LOC100507564, LOC100507577, LOC100630918, LOC100630923, LOC100652768, LOC143666, LOC145783, LOC148413, LOC148709, LOC150776, LOC155060, LOC256880, LOC283335,
LOC284009, LOC284080, LOC284648, LOC285847, LOC286059, LOC286190, LOC339529, LOC339593, LOC339803, LOC344967, LOC389247, LOC400927, LOC401463, LOC440600, LOC643542, LOC643770, LOC644656, LOC644961, LOC645513, LOC646626, LOC646862, LOC646903, LOC647323, LOC652276, LOC727710,
LOC728392, LOC728613, LOC728743, LOC729739, LOC730668, LONP1, LOXHD1, LOXL3, LPAR1, LPIN3, LPP, LPP-AS2, LRAT, LRATD2, LRBA, LRCH4, LRFN4, LRFN5, LRIG2, LRP6, LRPPRC, LRR1, LRRC10B, LRRC23, LRRC24,
LRRC28, LRRC36, LRRC37A3, LRRC40, LRRC46, LRRC4C, LRRC56, LRRC57, LRRC59, LRRC73, LRRC8A, LRRC8B, LRRC8D, LRRCC1, LRRN1, LRRTM3, LRSAM1, LSG1, LSM10, LSM14A, LSM3, LSR, LTA4H, LTAP1, LTN1,
LTO1, LTV1, LUC7L, LUC7L2, LUC7L3, LUZP1, LUZP2, LYL1, LYN, LYPLA2, LYRM1, LYRM2, LYRM4, LYRM7, LYSET, LYSMD1, LZIC, LZTFL1, LZTR1, LZTS2, M6PR, MACROD1, MAD1L1, MAD2L1, MAD2L1BP,
MAD2L2, MADCAM1, MAEA, MAF, MAF1, MAFF, MAGED1, MAGEF1, MAGI1, MAGOH, MAGOHB, MAK16, MAL2, MALSU1, MAMDC2, MAML1, MAML2, MAN2C1, MANF, MAOA, MAP10, MAP1B, MAP1LC3C, MAP2K2, MAP2K7,
MAP3K11, MAP3K12, MAP3K13, MAP3K7, MAP3K9, MAP4, MAP6D1, MAP7, MAP7D1, MAP9, MAPK14, MAPK1IP1L, MAPK3, MAPK6, MAPK7, MAPK8IP3, MAPK9, MAPKAPK5, MAPKAPK5-AS1, MAPKBP1, MAPRE1, MAPT, MARCHF1, MARCHF11, MARCHF4,
MARCHF5, MARCHF6, MARCHF7, MARCKS, MARCKSL1, MARS1, MAST2, MASTL, MAT2A, MAT2B, MATCAP1, MATCAP2, MATN2, MATR3, MAU2, MAZ, MBD4, MBD5, MBD6, MBIP, MBLAC2, MBTD1, MBTPS1, MBTPS2, MCAM,
MCC, MCCD1, MCEE, MCF2L2, MCL1, MCM10, MCM2, MCM3, MCM4, MCM5, MCM7, MCM8, MCMBP, MCOLN1, MCTS2, MCUR1, MDC1, MDH1, MDH1B, MDH2, MDK, MDM2, MDM4, MDN1, MDP1,
MED1, MED11, MED12L, MED13, MED16, MED17, MED18, MED20, MED22, MED23, MED24, MED29, MED6, MEF2A, MEF2D, MEGF8, MEMO1, MEPCE, METAP1D, METAP2, METTL1, METTL13, METTL14, METTL18, METTL21A,
METTL25, METTL25B, METTL26, METTL2B, METTL3, METTL4, METTL6, METTL8, METTL9, MEX3A, MEX3C, MEX3D, MFAP1, MFAP3, MFAP3L, MFGE8, MFN2, MFSD11, MFSD8, MGME1, MGRN1, MGST1, MGST3, MIAT, MIB2,
MICALL2, MICOS10, MICOS10-NBL1, MICOS13, MICU1, MID1IP1, MIDEAS, MIDN, MIEF2, MIEN1, MIF, MINDY4, MIR100HG, MIR106B, MIR1181, MIR1204, MIR1226, MIR1229, MIR124-1, MIR1248, MIR1257, MIR1260B, MIR1281, MIR1282, MIR1292,
MIR1304, MIR130A, MIR135B, MIR141, MIR148A, MIR148B, MIR150, MIR153-1, MIR1538, MIR1539, MIR17, MIR17HG, MIR183, MIR18A, MIR1908, MIR191, MIR1915, MIR1915HG, MIR19A, MIR19B1, MIR200C, MIR205, MIR20A, MIR21, MIR22,
MIR22HG, MIR25, MIR2861, MIR302A, MIR302B, MIR302C, MIR302D, MIR3064, MIR3124, MIR3143, MIR3153, MIR3175, MIR3178, MIR3184, MIR3188, MIR3190, MIR3191, MIR3193, MIR320A, MIR320B2, MIR3529, MIR3613, MIR3648-1, MIR3651, MIR3652,
MIR3654, MIR3656, MIR365A, MIR3661, MIR367, MIR3687-1, MIR378D2, MIR3912, MIR3913-1, MIR3913-2, MIR3918, MIR3928, MIR3960, MIR423, MIR4258, MIR4281, MIR4321, MIR4426, MIR4449, MIR4453, MIR4453HG, MIR4454, MIR4470, MIR4472-2, MIR4482,
MIR4488, MIR4492, MIR4497, MIR4505, MIR4521, MIR4523, MIR4530, MIR4638, MIR4647, MIR4651, MIR4658, MIR4665, MIR4697, MIR4726, MIR4727, MIR4729, MIR4733, MIR4738, MIR4741, MIR4745, MIR4749, MIR4754, MIR4757, MIR4784, MIR5047,
MIR554, MIR564, MIR589, MIR611, MIR632, MIR636, MIR638, MIR659, MIR663A, MIR7-2, MIR7-3, MIR7-3HG, MIR759, MIR760, MIR9-1, MIR9-2, MIR92A1, MIR92B, MIR93, MIR933, MIR935, MIR96, MIRLET7D, MIRLET7I, MIS12

Gene list: ATF2_H1-hESC_hg19_2
